Organism: Mus musculus
Source: Mouse Genome Informatics, Mammalian Phenotype annotations of single-gene genotypes

Genes whose perturbation gives this phenotype (43):
- Arb2a (ARB2 cotranscriptional regulator A): Arb2a<Tg(Tyr)TpNpin>/Arb2a<Tg(Tyr)TpNpin> PMID:29311329
- Bmp4 (bone morphogenetic protein 4): Bmp4<tm1Blh>/Bmp4<tm4Blh> PMID:18404215
- Bmp7 (bone morphogenetic protein 7): Bmp7<tm1.2Dgra>/Bmp7<tm1.2Dgra> PMID:19127565
- Cert1 (ceramide transporter 1): Cert1<tm1a(KOMP)Wtsi>/Cert1<tm1a(KOMP)Wtsi>
- Chd7 (chromodomain helicase DNA binding protein 7): Chd7<Gt(S20-7E1)Sor>/Chd7<+> PMID:17334657; Chd7<Gt(S20-7E1)Sor>/Chd7<+> PMID:17701983; Chd7<tm1.2Dmm>/Chd7<tm1.2Dmm> PMID:20736290; 2 more
- Cm (coloboma deletion region): Cm/+ PMID:11259677
- Cmah (cytidine monophospho-N-acetylneuraminic acid hydroxylase): Cmah<tm1Ykoz>/Cmah<tm1Ykoz> PMID:17420276
- Dlx5 (distal-less homeobox 5): Dlx5<tm1Levi>/Dlx5<tm1Levi> PMID:10433909; Dlx5<tm1Levi>/Dlx5<tm1Levi> PMID:12142028
- Efnb2 (ephrin B2): Efnb2<tm1Henk>/Efnb2<tm1Henk> PMID:17158005
- Eya1 (EYA transcriptional coactivator and phosphatase 1): Eya1<bor>/Eya1<tm1Rilm> PMID:18678597; Eya1<bor>/Eya1<bor> PMID:18678597; Eya1<tm1Rilm>/Eya1<+> PMID:18678597
- Fgf3 (fibroblast growth factor 3): Fgf3<tm1Mrc>/Fgf3<tm1Mrc> PMID:8223243
- Fgfr2 (fibroblast growth factor receptor 2): Fgfr2<tm1.1Dsn>/Fgfr2<tm1.1Dsn> PMID:10631169
- Fign (fidgetin): Fign<tm1Frk>/Fign<fi> PMID:11017077
- Gy (gyro deletion region): Gy/Y PMID:3460077
- Hmx3 (H6 homeobox 3): Hmx3<tm1Ebo>/Hmx3<tm1Ebo> PMID:12142028
- Hoxa1 (homeobox A1): Hoxa1<tm1Rez>/Hoxa1<tm1Rez> PMID:15367676
- Igf1r (insulin-like growth factor I receptor): Igf1r<tm2.1Arge>/Igf1r<tm2.1Arge> PMID:22159122
- Jag1 (jagged 1): Jag1<Slalom>/Jag1<+> PMID:11181574; Jag1<Mhdahtu>/Jag1<+> PMID:11259677
- Kcne1 (potassium voltage-gated channel, Isk-related subfamily, member 1): Kcne1<tm1Sfh>/Kcne1<tm1Sfh> PMID:15243133; Kcne1<pkr>/Kcne1<pkr> PMID:11003695
- Kcnq1 (potassium voltage-gated channel, subfamily Q, member 1): Kcnq1<tm1Apf>/Kcnq1<tm1Apf> PMID:11120752
- Lmx1a (LIM homeobox transcription factor 1 alpha): Lmx1a<dr-10J>/Lmx1a<dr-10J>
- Mafb (MAF bZIP transcription factor B): Mafb<kr>/Mafb<kr> PMID:4758758
- Nr4a3 (nuclear receptor subfamily 4, group A, member 3): Nr4a3<tm1Omc>/Nr4a3<tm1Omc> PMID:11784868
- nv (Nijmegen waltzer): nv/nv
- Otog (otogelin): Otog<tm1Prs>/Otog<tm1Prs> PMID:10655058
- Pax2 (paired box 2): Pax2<tm1Pgr>/Pax2<tm1Pgr> PMID:15242798
- Pax3 (paired box 3): Pax3<Sp>/Pax3<Sp> PMID:5912439
- Psph (phosphoserine phosphatase): Psph<tm1a(EUCOMM)Hmgu>/Psph<tm1a(EUCOMM)Hmgu>
- Pv (pivoter): Pv/Pv<+>
- pvt: pvt/pvt
- rg: rg/rg
- Six1 (sine oculis-related homeobox 1): Six1<tm1Kwk>/Six1<tm1Kwk> PMID:14695375
- Slc12a2 (solute carrier family 12, member 2): Slc12a2<sy-ns>/Slc12a2<sy-ns> PMID:10401008
- Slc25a13 (solute carrier family 25 (mitochondrial carrier, adenine nucleotide translocator), member 13): Slc25a13<hspn>/Slc25a13<hspn> PMID:29301908
- Slc26a4 (solute carrier family 26, member 4): Slc26a4<tm1Egr>/Slc26a4<tm1Egr> PMID:11152663; Slc26a4<loop>/Slc26a4<loop> PMID:20442411
- Sox2 (SRY (sex determining region Y)-box 2): Sox2<ysb>/Sox2<ysb> PMID:15846349; Sox2<lcc>/Sox2<lcc> PMID:15846349; Sox2<tm1Rlb>/Sox2<ysb> PMID:15846349; 1 more
- sy (shaker-with-syndactylism deletion region): sy/sy PMID:14061956
- Tbx1 (T-box 1): Tbx1<nmf219>/Tbx1<nmf219> PMID:31550482; Tbx1<tm1Pa>/Tbx1<tm1Pa> PMID:11242110
- Tbx10 (T-box 10): Tbx10<Dc>/Tbx10<+> PMID:5297683
- Vangl2 (VANGL planar cell polarity 2): Vangl2<Lp>/Vangl2<Lp> PMID:5912439
- Whl (wheels): Whl/Whl PMID:11356033; Whl/Whl<+> PMID:7635289
- Wt (waltzer-type): Wt/Wt<+> PMID:13834122
- Zeb1 (zinc finger E-box binding homeobox 1): Zeb1<Tw>/Zeb1<+> PMID:21980308; Zeb1<tm1.1Ajg>/Zeb1<tm2.1Ajg> PMID:21980308; Zeb1<tm1.1Ajg>/Zeb1<tm1.1Ajg> PMID:21980308; 1 more

Further genes annotated to more specific terms (29):
Bdnf Cacng2 Crsl Espn Fgf10 Foxi1 Gata3 Gbx2 Gli3 Grxcr1 H13 hb Hmx2 Kcnj10 Lmo4 Lrig3 Mcoln3 Myo6 Naglu Ntn1 Ntrk2 Otx1 Pou3f4 Pou4f3 Rubie
Shh Sig Slitrk6 Srrm4

Phenotype: abnormal semicircular canal morphology
any structural anomaly of the organ of balance composed of three long bony tubes of the labyrinth
Identifier: MP:0002428
Parent terms: is a abnormal inner ear canal morphology
Child terms with annotated genes: absent semicircular canals (15); abnormal lateral semicircular canal morphology (27); abnormal posterior semicircular canal morphology (23); abnormal superior semicircular canal morphology (18); abnormal common crus morphology (11); abnormal semicircular canal ampulla morphology (34)
